# periventricular stratum of RMa

Organism: Mus musculus
Source: Enrichr library Allen Brain Atlas
Set type: genes expressed above or below the brain average in a brain structure
Resource: http://www.brain-map.org/

Up-regulated or higher (301):
Cp, Hyal1, Mylk, Fam181b, Nfatc2ip, C2ORF49, Serpinb12, Lair1, Pla2r1, Cop1, Dnase1l3, Gprc5a, Cd44, Chrnb1, Gpr22, Asb15, Axl, Amdhd2, Zbp1, Irf1, Peli2, Birc3, Miox, Ifitm3, Igsf1,
Masp2, Katna1, Vim, Jph2, Lrch1, Nhlh1, Crip1, Noxa1, Tacr3, Crebzf, Col1a1, Pilra, Ccl28, Slc7a6os, Col4a1, Myh7, Pold2, Parvg, Tmem196, Prap1, Itih5, Hpx, Wdhd1, Retn, Fbp2,
Mpzl2, Adamts2, Pate2, Traf3ip2, Gpx7, Rnase9, Batf3, Mmp27, Cntn5, Heca, Hdc, Cnga4, Ankmy2, Chrna5, Or52d1, Cdc42ep5, Plac1, Rps27l, Slc6a12, Hgd, C2ORF80, Cnr2, Avpr1a, Map7d3, Bmp10, Cst11,
Eml6, Meox1, D2hgdh, Slc6a13, Acrv1, CSHL1, Edem1, Fgf14, Fhl5, Bmp2, Clcc1, Fmod, C3, Flt1, Ghrhr, Cpsf4l, C1galt1, Rtp2, Ythdf2, Serpina11, Chrm5, Nxph4, Mpped2, C11ORF86, Crispld1,
Ccl4, Nup155, Slc33a1, Nlrc4, TTC30A, Cdca7, Slc5a11, Cenpq, Pkd1l1, LOC102723899, Upk1b, Wdr55, Nkg7, C2, Cartpt, Pik3r4, SULT1C3, Tap2, Srms, Frmd5, Itln1, Gpr142, Lrrc42, C3ORF52, Abcc9,
Lamb2, G6pc1, Vangl2, C17ORF98, Gls, Etaa1, Slc5a12, Slc6a3, Zg16, Fgf23, Dcn, Tspan8, Caps2, S100a6, Mageb1, S100a4, Myom3, Nrp2, Aadac, Rnf139, Lysmd3, Mypn, Rgs1, Wif1, Nipsnap3a,
Pglyrp1, Ms4a8a, Plekhf2, Hes7, G3bp1, Aldh16a1, Tbrg4, Tmem145, Vtn, Dennd2b, Dusp2, Cst5, Pwp1, Adm, Csn2, Spink1, Actl7b, Calcrl, Afm, Rfx7, Serping1, Exosc3, Ccl24, Lrit2, Brca1,
Impa2, Pdgfrb, Cd180, Myom1, Hsd17b2, Ephx3, Cldn5, Cldn8, Cd320, Itga11, Ahctf1, Slc25a24, Ccl19, Timp1, Fgf15, Foxa1, Foxl1, Kcng2, Nedd9, Trappc5, Zdhhc4, C10ORF128, Smad5, C8ORF37, Fcgrt,
C6ORF211, Noxo1, Pitx2, Pnpla2, Tmem95, Dcstamp, Nos3, Pts, Fam76b, Ntsr2, Rpp21, Cnga2, Lad1, Cdc14a, Rnf152, Cfb, Aadat, Thbd, Mynn, Slitrk6, PIH1D3, Sell, Ints8, Ascl2, Hpn,
B4galt4, Bbs10, Hmgcs2, Arhgap6, Il1rn, Stab1, Vwa1, Btg4, Nkain4, Cd163, Spmap2l, Col4a5, Aif1l, Ctxn2, Nfil3, Myl9, Mrc1, Pla2g4c, Oasl2, Hjv, Rprm, Btla, Cdh5, Dppa4, Stat5a,
Myocd, Srgap1, Rsad2, Ccne2, Cdhr2, Igbp1, Hspa13, Ggcx, Ptgds, Spaca7, Bgn, Chrdl1, Gzmk, Haus6, Egf, Hhat, Fgfr3, Izumo1, Plcb3, Wdr46, Tmlhe, Foxb1, Fgb, Chtf18, Cdk20,
Stk4, Galm, Mbd3l1, Cd74, Tmem79, Gabrp, Commd8, Or52h1, Enpp1, Shisal1, Sec61b, Krt14, Cd300c, Ryr3, C1d, Slc15a3, Igf2, Rwdd4a, Col1a2, Prdm9, Catsper3, Art4, Nupr1, Grm2, Or8i2

Down-regulated or lower (300):
Prdm10, Calhm6, Por, Sgsh, C2ORF54, Rnf4, Sertad2, Psmd6, Bcl7a, Ddx46, Med9, Ucn, Pin4, Oit3, Piwil2, Gtsf1l, Ykt6, Slc25a37, Wdr82, Ppil4, Cplx1, Diras2, Klf8, Tmem14a, Ndufb6,
Lmtk2, Gpr135, Thsd7a, Zbtb8a, Deup1, Cdhr5, Duox1, Wdr89, Trim38, Mrpl53, Ccdc87, Mia2, Fabp1, SIGLEC8, Dis3l, Ube3d, Crim1, Cenpc1, Rft1, C9ORF114, Peds1, Mettl1, SERHL2, Grap, Abce1,
Rbp2, Ormdl2, Slc36a3, Usp47, Dnai1, Zfp553, Ubxn4, Ckmt2, Naaladl1, Plekho1, Med22, C14ORF80, C8a, Crb2, Mtmr3, Trpa1, Grin2a, Rangrf, Ctbp2, Mmp13, Dixdc1, ZNF707, Ift122, Lysmd1, ATP5J2-PTCD1,
Cyb5r2, Phospho1, KIAA0586, Tab2, Stac, Olfm4, Ehd1, Pms2, Ppp2r5e, Pcdhb6, Chst2, Rab11fip2, Oas3, Wdr64, Ctsg, Lrrn4, Slc17a7, Mtpap, Rprd2, Zfp112, Cdk8, Yeats2, Eif1ax, Atp9a, Piga,
Gemin6, Cdc37, Nol8, Ly96, Dsc1, Naa40, Cndp2, Lzts1, Ppp1cb, Zwilch, Sec13, Hus1b, Cul9, CYP4A11, Abo, Fstl4, Hebp2, Galk2, Slc4a1ap, C16ORF74, Snip1, Rnf157, Tatdn1, Stap1, Ttc39b,
Sytl1, Sgcb, Pde10a, Rp1, Slc45a4, Lin54, Amtn, C4ORF22, Plch2, Tmem63b, Ctcf, Gpr137c, Gna12, Mtif3, Lrrk1, Zfp668, Pebp4, MGC50722, Fgd1, Isg20l2, Rnf25, Ier5l, Sec23ip, Tfap2a, Entpd7,
Fcrl1, Wwc2, Ybx2, Nsun7, Pdcd10, Lin7b, Ddx28, Iho1, Ppp4r4, TMEM110-MUSTN1, Apba2, Eif4e3, Entrep2, Slc75a1, Dpm1, Map3k15, Sntn, Dek, Cfap53, Zfp319, Eda2r, Nat10, Sec11a, Upk2, Pds5a,
Rhbdd3, Hey1, Nit1, Lrrtm2, Dda1, Crebbp, Ttc21b, Slc10a1, Pgp, Tesc, Rasef, Dctn6, Il13, Dpp7, Tyw1, Mtor, Zfp385b, Kcnab1, Treh, Aig1, KIAA1324L, Vps33b, Rrp9, Dact1, Ddhd2,
Zfp775, Clcn2, Sst, Cdkn2a, Mrps6, Diaph1, C15ORF27, Pkp2, Usp44, C16ORF46, Dcaf15, Msh3, Paqr5, Fam135a, Mtdh, Tent4a, Znhit2, Dzip1l, Irak3, Phip, Irag2, Aloxe3, Rps6ka1, Topbp1, Pon2,
Pus3, Tmem170, Atp8b3, Pold3, Xpot, Wdr62, Ccdc93, Atp4b, Clcnka, Tmem102, Mrrf, Klhdc1, Slco2b1, LOC101928220, Thoc2, Klk8, Mcat, Stim2, Rab4b, Gadd45gip1, Hey2, Psmb10, Lgi1, Sorbs1, Tmem134,
Sfxn5, Iqce, Pan2, Rdh14, Ruvbl2, Pask, B9d1, Rnf20, Cfap184, Mllt10, Nqo2, Hdac4, Lin28a, Gimap6, Ptges, Pnpla5, Tmem129, Srl, Ndufs4, Npr3, Nptx1, Nt5c, C10ORF107, Fbrsl1, Nmnat1, Ambra1,
Apcs, Nsmce3, Gpatch1, Styxl2, Rpia, Slc26a9, Mettl4, Rbm41, Tfip11, Ankrd7, Sall2, Ipo7, Poldip3, Msc, Fbxl15, Imp4, Safb2, Rims1, Npm2, Upk3a, Cpne4, Cd40lg, Reg3a, Eif4e
